Organism: Homo sapiens
Source: Enrichr library HuBMAP ASCTplusB augmented 2022
Set type: marker genes of a cell type
Resource: https://hubmapconsortium.github.io/ccf-asct-reporter/

Genes (102):
- OBSL1 (obscurin like cytoskeletal adaptor 1)
- LRP11 (LDL receptor related protein 11)
- ABHD17C (abhydrolase domain containing 17C, depalmitoylase)
- ZNF703 (zinc finger protein 703)
- FHDC1 (FH2 domain containing 1)
- PTGFRN (prostaglandin F2 receptor inhibitor)
- PPP1R13L (protein phosphatase 1 regulatory subunit 13 like)
- PRKCZ (protein kinase C zeta)
- ERBB2 (erb-b2 receptor tyrosine kinase 2)
- ZSCAN18 (zinc finger and SCAN domain containing 18)
- CAMK2G (calcium/calmodulin dependent protein kinase II gamma)
- SLC38A1 (solute carrier family 38 member 1)
- THSD4 (thrombospondin type 1 domain containing 4)
- KCTD1 (potassium channel tetramerization domain containing 1)
- TEAD3 (TEA domain transcription factor 3)
- DLG5 (discs large MAGUK scaffold protein 5)
- SYDE1 (synapse defective Rho GTPase activating protein 1)
- SYNPO (synaptopodin)
- AKTIP (AKT interacting protein)
- VWA1 (von Willebrand factor A domain containing 1)
- TBC1D1 (TBC1 domain family member 1)
- SLC2A1 (solute carrier family 2 member 1)
- TIMP2 (TIMP metallopeptidase inhibitor 2)
- SH2D5 (SH2 domain containing 5)
- IGSF3 (immunoglobulin superfamily member 3)
- C2orf72 (chromosome 2 open reading frame 72)
- RAB36 (RAB36, member RAS oncogene family)
- C1QB (complement C1q B chain)
- NIPAL1 (NIPA like domain containing 1)
- MTMR10 (myotubularin related protein 10)
- CILK1 (ciliogenesis associated kinase 1)
- BMP1 (bone morphogenetic protein 1)
- MTMR1 (myotubularin related protein 1)
- FBN2 (fibrillin 2)
- RAB3B (RAB3B, member RAS oncogene family)
- GNE (glucosamine (UDP-N-acetyl)-2-epimerase/N-acetylmannosamine kinase)
- PCDH1 (protocadherin 1)
- FDX1 (ferredoxin 1)
- GAL3ST4 (galactose-3-O-sulfotransferase 4)
- KIAA1549 (KIAA1549)
- MAFK (MAF bZIP transcription factor K)
- CYTH4 (cytohesin 4)
- SDC1 (syndecan 1)
- PAFAH2 (platelet activating factor acetylhydrolase 2)
- LGALS9 (galectin 9)
- PLPP3 (phospholipid phosphatase 3)
- CRIM1 (cysteine rich transmembrane BMP regulator 1)
- PTPRF (protein tyrosine phosphatase receptor type F)
- DDB1 (damage specific DNA binding protein 1)
- POGLUT3 (protein O-glucosyltransferase 3)
- BPGM (bisphosphoglycerate mutase)
- EGFR (epidermal growth factor receptor)
- GDPD5 (glycerophosphodiester phosphodiesterase domain containing 5)
- ST3GAL4 (ST3 beta-galactoside alpha-2,3-sialyltransferase 4)
- SCARB1 (scavenger receptor class B member 1)
- SLC44A2 (solute carrier family 44 member 2 (CTL2 blood group))
- DAB2 (DAB adaptor protein 2)
- EVA1A (eva-1 homolog A, regulator of programmed cell death)
- ARHGAP4 (Rho GTPase activating protein 4)
- CD74 (CD74 molecule)
- MYO1F (myosin IF)
- STS (steroid sulfatase)
- GLG1 (golgi glycoprotein 1)
- GIMAP2 (GTPase, IMAP family member 2)
- SLC22A5 (solute carrier family 22 member 5)
- BCR (BCR activator of RhoGEF and GTPase)
- STAT5B (signal transducer and activator of transcription 5B)
- PAM (peptidylglycine alpha-amidating monooxygenase)
- SERINC5 (serine incorporator 5)
- EFS (embryonal Fyn-associated substrate)
- NRROS (negative regulator of reactive oxygen species)
- MMP11 (matrix metallopeptidase 11)
- TGM2 (transglutaminase 2)
- BCORL1 (BCL6 corepressor like 1)
- CREB3L2 (cAMP responsive element binding protein 3 like 2)
- MTMR4 (myotubularin related protein 4)
- RENBP (renin binding protein)
- TRAM2 (translocation associated membrane protein 2)
- HCK (HCK proto-oncogene, Src family tyrosine kinase)
- ADA2 (adenosine deaminase 2)
- CD14 (CD14 molecule)
- SEMA3B (semaphorin 3B)
- MC1R (melanocortin 1 receptor)
- LAPTM5 (lysosomal protein transmembrane 5)
- CD4 (CD4 molecule)
- EFHD1 (EF-hand domain family member D1)
- HSD17B1 (hydroxysteroid 17-beta dehydrogenase 1)
- C3AR1 (complement C3a receptor 1)
- SLC23A2 (solute carrier family 23 member 2)
- FBLN1 (fibulin 1)
- SIGLEC9 (sialic acid binding Ig like lectin 9)
- DAG1 (dystroglycan 1)
- UCK2 (uridine-cytidine kinase 2)
- TUSC3 (tumor suppressor candidate 3)
- SLC5A6 (solute carrier family 5 member 6)
- TMEM54 (transmembrane protein 54)
- AMFR (autocrine motility factor receptor)
- OTUB2 (OTU deubiquitinase, ubiquitin aldehyde binding 2)
- CYTH3 (cytohesin 3)
- RYBP (RING1 and YY1 binding protein)
- TMEM176B (transmembrane protein 176B)
- CD59 (CD59 molecule (CD59 blood group))

Set: B Cell (Including Plasma cells) - Placenta
